Endometrial Stromal Stem cell:Endometrium Stroma
Homo sapiens, Enrichr library CellMarker Augmented 2021

Set type: marker genes of a cell type
Resource: http://biocc.hrbmu.edu.cn/CellMarker/

Genes (99):
- ABI3BP (ABI family member 3 binding protein)
- ADAM33 (ADAM metallopeptidase domain 33)
- ADAMTS12 (ADAM metallopeptidase with thrombospondin type 1 motif 12)
- ADAMTS5 (ADAM metallopeptidase with thrombospondin type 1 motif 5)
- ADAMTSL1 (ADAMTS like 1)
- ADGRA2 (adhesion G protein-coupled receptor A2)
- ADGRL4 (adhesion G protein-coupled receptor L4)
- ANGPTL2 (angiopoietin like 2)
- BGN (biglycan)
- C1QTNF5 (C1q and TNF related 5)
- C1R (complement C1r)
- C1S (complement C1s)
- CALD1 (caldesmon 1)
- CCDC80 (coiled-coil domain containing 80)
- CD248 (CD248 molecule)
- CD34 (CD34 molecule)
- CDH11 (cadherin 11)
- CDH5 (cadherin 5)
- CLEC14A (C-type lectin domain containing 14A)
- COL12A1 (collagen type XII alpha 1 chain)
- COL15A1 (collagen type XV alpha 1 chain)
- COL1A1 (collagen type I alpha 1 chain)
- COL1A2 (collagen type I alpha 2 chain)
- COL3A1 (collagen type III alpha 1 chain)
- COL4A1 (collagen type IV alpha 1 chain)
- COL4A2 (collagen type IV alpha 2 chain)
- COL5A1 (collagen type V alpha 1 chain)
- COL5A2 (collagen type V alpha 2 chain)
- COL6A2 (collagen type VI alpha 2 chain)
- COL6A3 (collagen type VI alpha 3 chain)
- CXCL12 (C-X-C motif chemokine ligand 12)
- CYYR1 (cysteine and tyrosine rich 1)
- DAB2 (DAB adaptor protein 2)
- DCN (decorin)
- DDR2 (discoidin domain receptor tyrosine kinase 2)
- DLC1 (DLC1 Rho GTPase activating protein)
- DPT (dermatopontin)
- ECSCR (endothelial cell surface expressed chemotaxis and apoptosis regulator)
- EFEMP2 (EGF-like fibulin extracellular matrix protein 2)
- EHD2 (EH domain containing 2)
- EMILIN1 (elastin microfibril interfacer 1)
- FAP (fibroblast activation protein alpha)
- FAT4 (FAT atypical cadherin 4)
- FBLN2 (fibulin 2)
- FBN1 (fibrillin 1)
- FMOD (fibromodulin)
- FNDC1 (fibronectin type III domain containing 1)
- FSTL1 (follistatin like 1)
- GJA1 (gap junction protein alpha 1)
- GNG11 (G protein subunit gamma 11)
- GP1BA (glycoprotein Ib platelet subunit alpha)
- HSPB6 (heat shock protein family B (small) member 6)
- HSPG2 (heparan sulfate proteoglycan 2)
- HTRA3 (HtrA serine peptidase 3)
- IGFBP7 (insulin like growth factor binding protein 7)
- ISLR (immunoglobulin superfamily containing leucine rich repeat)
- ITGB1 (integrin subunit beta 1)
- KDR (kinase insert domain receptor)
- LAMA4 (laminin subunit alpha 4)
- LDB2 (LIM domain binding 2)
- LMOD1 (leiomodin 1)
- LOX (lysyl oxidase)
- LRRC32 (leucine rich repeat containing 32)
- LTBP1 (latent transforming growth factor beta binding protein 1)
- LTBP2 (latent transforming growth factor beta binding protein 2)
- LUM (lumican)
- MEDAG (mesenteric estrogen dependent adipogenesis)
- MFAP4 (microfibril associated protein 4)
- MMP2 (matrix metallopeptidase 2)
- MRGPRF (MAS related GPR family member F)
- MSRB3 (methionine sulfoxide reductase B3)
- MXRA5 (matrix remodeling associated 5)
- MYL9 (myosin light chain 9)
- MYLK (myosin light chain kinase)
- NID1 (nidogen 1)
- NID2 (nidogen 2)
- NNMT (nicotinamide N-methyltransferase)
- OLFML3 (olfactomedin like 3)
- PCDH18 (protocadherin 18)
- PDGFRA (platelet derived growth factor receptor alpha)
- PDGFRB (platelet derived growth factor receptor beta)
- PEAR1 (platelet endothelial aggregation receptor 1)
- PLSCR4 (phospholipid scramblase 4)
- PODN (podocan)
- POSTN (periostin)
- PRKG1 (protein kinase cGMP-dependent 1)
- PRRX1 (paired related homeobox 1)
- RHOJ (ras homolog family member J)
- ROBO4 (roundabout guidance receptor 4)
- SPARC (secreted protein acidic and cysteine rich)
- SSC5D (scavenger receptor cysteine rich family member with 5 domains)
- TAGLN (transgelin)
- TEK (TEK receptor tyrosine kinase)
- TGFB1I1 (transforming growth factor beta 1 induced transcript 1)
- THBS2 (thrombospondin 2)
- THY1 (Thy-1 cell surface antigen)
- TNS1 (tensin 1)
- TPM1 (tropomyosin 1)
- TPM2 (tropomyosin 2)
